Organism: Mus musculus
Source: MSigDB 2026.2.Mm, GO molecular function

Members (162):
Il1r2, Mrgprx2, Il1r1, Pira12, Ccr10, Mrgprb8, Lilra6, Pirb, Ifnar1, Cd160, Flt3, Csf3r, Il1rap, C5ar2, Fcgr1, Klrk1, Lifr, Prlr, Klrc3, Il13ra2, Xcr1, Il12b, Il5ra, Ccr9, Il10rb,
Cntfr, Mfsd6, Il17rb, F3, Pigr, Cxcr3, Kir3dl2, Fcmr, Gp6, Lilrb4b, Mrgprx1, Mrgpra9, Il6st, Gfra3, Il20ra, Il18r1, Ccr8, Il13ra1, Cxcr5, Mrgprb1, Klrd1, Fpr1, Mrgprb3, Kir3dl1, Il27ra,
Klrc2, Il2rg, Cxcr6, Ebi3, Fpr-rs7, Il3ra, Il1rl2, Fcgr2b, Mrgprb2, Il22ra2, C3ar1, Cx3cr1, Ccr6, Mas1, Cr1l, Ccr3, Fcgr3, Gfra4, Fpr-rs4, Il23r, Csf2rb, Mrgpra2a, Ccr5, Lilrb4a, Cxcr4,
Il22ra1, Ccr2, Fcgr4, Fpr2, Trbc1, Cmklr1, Gfral, Il6ra, Il17re, Il15ra, Fpr3, Cd74, Ccr1l1, Ccr1, Fcer1a, Mpl, Cd3g, Mrgpra4, Il20rb, Ghr, Crlf1, Ifnlr1, Gpr33, Csf2ra, Mrgprb5,
Ccr4, Cxcr2, Ifngr1, Il17rd, Ccrl2, Fcer2a, Mrgprb4, Il4ra, Il31ra, Ackr2, Ackr3, Cd247, Cxcr1, Epor, Osmr, Il12rb2, Cd3e, Ifnar2, Il1rl1, Il2ra, Il17rc, Fpr-rs3, Il12rb1, Ccr7, Lilra5,
Il7r, Gfra2, Il17ra, Il10ra, Fcer1g, Gfra1, Cd3d, Cr2, Fpr-rs6, Trbc2, Pira13, Gpr25, Cd4, Il11ra1, C5ar1, Lair1, Gpr75, Il18rap, Gpr35, Pira2, Il11ra2, Ackr1, Klrc1, Il21r, Il2rb,
Il1rapl2, Fzd4, Ncr1, Cd44, Mrgpra3, Il9r, Csf2rb2, Ifngr2, Crlf2, Lepr, Ackr4, Ctsh

Gene set: GOMF_IMMUNE_RECEPTOR_ACTIVITY
immune receptor activity
Exact source: GO:0140375
